Transcription factor: NR2F2 (nuclear receptor subfamily 2 group F member 2)
Species: Homo sapiens
Database: ChEA3 tissue library, innate immunity
Content: genes co-expressed with the factor in samples of this tissue

Co-expressed genes (300):
RBFOX2, ABI2, DDAH1, CDH2, DZIP1, FAM171A1, ZIC1, TCAF1, PFN2, SEMA6A, VANGL2, SGCB, PGAP4, PPFIA2, PPP1R3C, CTNND2, TSPAN5, CACNA2D1, MAP9, PTPRD, SLC35F1, FNBP1L, SOX11, RGMB, IRX2,
POU3F3, ADGRL2, PAX3, MAGI1, PDZRN3, NUDT11, DACH1, MYH10, DCLK2, SNAP91, CASK, SOX9, MAPK10, NCKAP1, KIAA0408, MAP6, NREP, SCHIP1, ZNF536, RCN2, NPAS3, CACHD1, MID1, ADGRL3, ADGRB3,
MN1, SMARCA1, GPM6B, FEZ1, GRIA3, NOVA1, ANK2, DPP10, SPTBN1, ZFYVE9, KIF21A, KIAA1549L, CXADR, POU3F2, MAP2, RUNX1T1, NUDT3, ARK2C, ROBO1, NMNAT2, KIF5C, CNN3, GRIA4, FHOD3, DCLK1,
AGAP1, RCOR2, TTC3, PCDH10, TUBB2B, RFX4, KIF3A, HMGN1, EPB41L4B, CHL1, WNT3, IRS1, ZIC2, RP3-403A15.5, ST8SIA1, NAP1L3, SERTAD4, PNMA2, NOL4, ELAVL2, TRIM2, PARD3B, DCX, CLIP3, TEAD1,
PGAP1, HTATSF1, PAK3, CD24, PAM, YAP1, CRMP1, ROBO2, RCN1, NEO1, KIAA1549, TUSC3, FGF11, TMEM35A, NFIA, FMN2, GNG2, IL17RD, SLAIN1, TMEM178B, FZD3, PHF21B, FIBIN, STOX2, NCAM2,
ARHGEF25, NTM, POU3F4, MORN4, PTPN21, SYT11, JAM2, RP11-382A20.3, DPYSL3, SOX1, ARHGAP21, RAB6B, GPM6A, B3GALNT1, SV2A, SHC3, WASF3, USP22, SOBP, NLGN4X, MBOAT2, KIF5A, CPE, ZNF711, PRICKLE2,
IGDCC4, TJP1, FSTL5, LSM14A, GRIA1, CAP2, FRRS1L, TMEFF1, TMEM132C, MYEF2, SORBS1, MEGF10, KIF26B, WNK3, PCDHB2, NDRG4, SDK1, SCD5, DLG3, CNTN1, ZNF532, CASD1, NAP1L1, DAB1, EBF2,
NDFIP1, CADPS, FAM171B, RBFOX1, DBN1, GOLGA2P10, LRRN1, EN1, DLG2, NOVA2, PTN, ZNF521, PCDH7, SGCE, ASXL3, NOS1AP, NFIX, MEX3A, PEG3, MTURN, GPR161, ZIC4, YES1, ID4, TMEM47,
ZIC3, CBX1, SYT1, PNMA8A, ARFGEF3, PCDHGB7, ST8SIA2, CSRNP3, LRCH2, EBF3, CASTOR3P, RAB3C, TUB, PIP4K2B, TRIM9, MSL1, FAT3, PARD3, CNTN4, TSPAN6, PCDHB10, GLI3, POU4F1, TRIB2, NLGN3,
MAP1B, DLG5, DPYSL5, NFASC, NCAN, NRG3, ADCY1, NADK2, DYNC1LI2, WNT7A, LDB2, CRISPLD1, MAGI3, KAZN, LRRC4C, NFIB, ENAH, LRRC7, KIF3C, NYAP1, NRCAM, TMEFF2, SCN3B, GPRASP2, NRXN1,
BNIP3, NAPB, HSDL1, GRIA2, KCNQ2, AUTS2, MAGEF1, SCRN1, MMP16, SCN3A, FLRT3, UNC5D, LRATD1, NSG2, KLF7, CPLX2, PRR36, COL4A5, DIRAS1, MLLT11, ENO2, JAM3, CHN1, SLC17A6, CRB2,
REEP1, NAP1L2, TENM3, ARHGAP35, ZNF423, ADCYAP1, GPRASP1, CTNNA2, PCDHGB6, DPYSL4, MYT1L, EFNB3, SALL2, PTPRG, MCF2L, EFNB2, TRAM1L1, RNF182, ELMOD1, NHLH2, SPRY1, NINL, SYT13, RSF1, PKIA
